GO term: phosphatidylinositol phosphate 4-phosphatase activity
Species: Sus scrofa
Database: Gene Ontology annotations
Description: Catalysis of the removal of the 4-phosphate group of a phosphatidylinositol phosphate.
Identifier: GO:0034596
Synonyms: phosphoinositide 4-phosphatase activity; PI(4)P-phosphatase activity; PI4P-phosphatase activity; PtdIns4P-phosphatase activity
Parent terms: is a phosphatidylinositol phosphate phosphatase activity
Child terms with annotated genes: phosphatidylinositol-3,4-bisphosphate 4-phosphatase activity (2); phosphatidylinositol-4,5-bisphosphate 4-phosphatase activity (2); phosphatidylinositol-4-phosphate phosphatase activity (2)
Aspect: molecular function
Evidence codes: IEA electronic annotation

Genes annotated directly (1):
- INPP5F (inositol polyphosphate-5-phosphatase F): enables, IEA

Further genes annotated to more specific terms (5):
INPP4A, SYNJ1, PIP4P2, INPP4B, PIP4P1
